Organism: Rattus norvegicus
Source: Alliance of Genome Resources disease annotations
Evidence codes: IEA electronic annotation; IEP expression pattern; IMP mutant phenotype

Associated genes (11):
- Adm (adrenomedullin): marker via orthology, IEA based on ADM (Hsa)
- Apoh (apolipoprotein H): implicated via orthology, IEA based on APOH (Hsa)
- Cst3 (cystatin C): marker via orthology, IEA based on CST3 (Hsa)
- Fas (Fas cell surface death receptor): marker via orthology, IEA based on FAS (Hsa)
- Hfe (homeostatic iron regulator): implicated via orthology, IEA based on HFE (Hsa)
- Il6 (interleukin 6): implicated via orthology, IEA based on IL6 (Hsa)
- Lipc (lipase C, hepatic type): implicated via orthology, IEA based on LIPC (Hsa)
- Mbl2 (mannose binding lectin 2): implicated via orthology, IEA based on MBL2 (Hsa)
- Mstn (myostatin): marker, IEP PMID:19125275
- Sell (selectin L): implicated, IMP PMID:17924279
- Tnfrsf11b (TNF receptor superfamily member 11B): marker via orthology, IEA based on TNFRSF11B (Hsa)

Further genes annotated to more specific terms (253):
Tnf, Mir126b, Npy2r, F3, Cxcl12, Timm44, Atm, Igfbp1, Ang2, Dab2ip, Itga4, Calu, Mir320a, Retn, Cxcl10, Trpa1, RT1-CE14, Akr1b1-ps1, Vps26a, Il2, Pon1, Gstt1, Fgf2, Angpt2, Npy1r,
Enpp2, Hras, Wfs1, Igf1r, Proc, Akt1, Tp53, Atr, Icam1, Tp73, Vegfa, Clu, RT1-CE11, Mfn2, Plat, Ggt1, Pparg, Gp1ba, Bcor, Aldh3b2, Hspa1b, Cat, Gstm2, Vtn, Hsc70-ps1,
Il1a, Il6r, Mir223, Casp3, Il10, Cald1, Hnrnpk, Ccl2, Elovl4, Eln, Agt, Pik3r5, Cd34, Ppargc1a, Gch1, RT1-Db1, Igf1, Nrp1, Glo1, Hspa2, Srsf6, Sod2, Mre11, Mesp1, Mir423,
RT1-CE16, Becn1, Mthfr, Fuca1, Itga2, Cenpc, Ctss, Sod3, Egfr, Hspa8, Map3k8, Il1b, Ccl12, Bik, Nos3, Pik3ca, Cdkal1, Serpina4, Vdr, Smad4, Gc, Nutf2, Gdf2, Col6a3, Aqp1,
Akr1b1-ps2, Rbp4, Aoc3, Pdgfb, H2-m10.6l, B2m, Gh1, Aqp4, Pik3cg, Gsr, Hspa1a, Fermt1, Ifng, Tp63, Akr1b1, Ace, Coro1c, Keap1, Ins2, Faslg, Eng, Aldh3b1, Ccn1, Trem1, Fbn1,
Cyba, F13a1, Hspa8-ps23, Itgb3, Cd40lg, Pf4, Acvrl1, Bak1, Mmp14, Gapdh, Ocln, Flt1, Pgf, Slit2, Sparc, P2ry12, Dll4, Gpx1, Hnrnpk-ps1, Bdkrb1, Nfe2l2, LOC100359916, Plk4, RT1-B, Cd28,
Itgam, Pten, Nppa, Scn9a, Bmp10, Ptk2b, Ucn, RT1-M2, Npy, Robo1, Uts2, Bdnf, Cd59b, A2m, Col5a2, Crb1, RT1-A1, Npr3, Ccn2, Pnkp, Kdm1a, RT1-CE1, Kcnj10, Ptpn1, Vwf,
Atg7, Bcl2, Ager, Pcna, Mdm2, Adrb3, Aldh3b3, Nos2, Serpinf1, RT1-Bb, RT1-S3, Lta, Apob, Vcam1, Vegfb, Bax, Mir21, Apoa4, Ccl5, Hdac4, Kdr, Pdgfrb, Angpt1, Adipoq, Edn1,
Ang, Hif1a, Ireb2, Ep300, Sgf29, Stn1, Acp1, Epo, Ngf, Fn1, Insr, Cfb, Bax-ps2, Aldh3b2l1, Glul, F5, Hspa1l, Apoc3, Nos1, F7, Hgf, Crhr1, Sod1, Thbs1, Xrcc1,
Mysm1, Nr3c1, Mmp9, Serpine1, F2, Pdx1, RT1-Db2, RT1-A2, Il18, Mir499a, Gstm1, Tlr4, Il1rn, Mmp2, Akr1b1-ps3, Cldn1, RT1-M10-ps4, Apoe, Ace2, Npy5r, RT1-CE2, Crp, Casp9, Tgfb1, Cd40,
Ins1, Cfh, Sox18

Disease: peripheral vascular disease
A vascular disease that is characterized by obstruction of vessels not within the coronary, aortic arch vasculature, or brain.
Identifier: DOID:341
Synonyms: peripheral angiopathies; peripheral angiopathy; peripheral vascular diseases
Parent terms: is a vascular disease
Child terms with annotated genes: peripheral artery disease (12); Raynaud disease (7); diabetic angiopathy (196); telangiectasis (41); thromboangiitis obliterans (8); mesenteric vascular occlusion (2); retinal vascular occlusion (20); renal artery disease (5); phlebitis (12); erythromelalgia (1); priapism (3)
